# cabazitaxel

Organism: Homo sapiens
Source: DrugCentral

Targets (9):
- TUBB2A (tubulin beta 2A class IIa): inhibitor; mechanism of action; tumour-associated antigen
- TUBB6 (tubulin beta 6 class V): inhibitor; mechanism of action; tumour-associated antigen
- TUBB4B (tubulin beta 4B class IVb): inhibitor; mechanism of action; tumour-associated antigen
- TUBB (tubulin beta class I): inhibitor; mechanism of action; tumour-associated antigen
- TUBB4A (tubulin beta 4A class IVa): inhibitor; mechanism of action; tumour-associated antigen
- TUBB8 (tubulin beta 8 class VIII): inhibitor; mechanism of action; tumour-associated antigen
- TUBB1 (tubulin beta 1 class VI): inhibitor; mechanism of action; tumour-associated antigen
- TUBB3 (tubulin beta 3 class III): inhibitor; mechanism of action; tumour-associated antigen
- TUBB2B (tubulin beta 2B class IIb): inhibitor; mechanism of action; tumour-associated antigen
